Organism: Saccharomyces cerevisiae
Source: YeastEnrichr library KEGG 2019
Set type: genes taking part in a curated pathway

Genes (20):
BNA6, HST1, HST2, HST3, HST4, ISN1, NMA1, NMA2, NPT1, NPY1, NRK1, PNC1, PNP1, POF1, QNS1, SDT1, SIR2, UGA2, URH1, UTR1

Set: Nicotinate and nicotinamide metabolism
